SLC39A5 (Homo sapiens): relations recorded in MSigDB transcription factor motif sets

SLC39A5 has its expression controlled by ATF6; GATA1; GATA2; GTF2A1; GTF2A2; HNF1A; HNF4A; MAZ; MYOD1; NR2F2; PITX2; PPARA; SP1; SPI1; TCF3; ZEB1.